Transcription factor: SOX8 (SRY-box transcription factor 8)
Species: Homo sapiens
Database: ChEA3, Enrichr query co-occurrence library
Content: the 300 genes that most often appear with the factor in gene lists submitted for enrichment analysis

Co-occurring genes (299):
EGR1, FOS, BHLHE40, SOX9, EGR2, MRTFA, FZD9, PXDN, NPPC, PLPPR3, LPAR1, CCN2, HOOK2, CDKN1C, LRIG1, FOSB, EGR3, DUSP6, DPYSL2, COL9A3, PTGDS, CACNA1A, PTP4A3, NCOA3, SOX11,
SGK1, CXCR4, NR4A2, CDKN1A, IGFBP3, EFHD1, ENPP2, CXCL10, SERPINE2, IGFBP5, SFRP1, TTYH1, DLL1, NR4A1, JUN, ITM2C, NOL3, SERPINB8, ID1, SOX10, FGFR3, ID3, DDIT4, PPP1R1B, NPTX2,
DUSP12, SOX2, TUBB2B, JUNB, ETV5, IER3, PMEPA1, ID2, EFNA2, DUSP5, VGF, SLC7A5, CELSR1, MLF2, NGFR, TXNIP, CCN1, PLP1, GADD45B, CA2, PLEKHB1, GPM6B, ID4, CXXC1, CCND2,
EDNRB, KLF4, THBS1, DLEC1, CACNA1H, PXMP2, VCAN, ATF3, CLDN11, CKB, PCDHB16, ADAMTS1, NES, CCL2, GDF15, SEMA6A, NFIX, HEY2, CRYAB, TIMP3, ENC1, BTG2, PTGS2, HTRA1, CAMK2N1,
GATD3, NTRK2, NR2F1, FBXO32, SULF2, CXCL12, SMIM29, MEGF10, TINAGL1, FOXC1, FXYD6, NDRG1, COL5A1, MN1, HEY1, CYP1B1, RGMA, HOOK1, CSRP1, CEBPA, RGS2, LHX2, PADI2, SOX4, VEGFA,
ALDH1A1, NOTCH1, AIF1L, GAS7, CDH19, APOE, GPRC5B, AURKB, TGFB2, ADM, CCND1, TNFRSF12A, DDR2, GJA1, PGF, RASD1, SLC1A3, DUSP4, LPL, PKN1, TUBB3, ZBTB16, OLIG2, OLIG1, FGFR1,
PHLDA1, TRIB2, NELL2, TPPP3, NPTX1, MYC, ATP1A2, MELTF, NCAM1, FLNC, ATP1B2, PRNP, PTPRZ1, PDGFA, MT2A, RHOU, CHD6, LGALSL, IGF2, FST, RGS16, OLFM1, COL4A1, CDC42EP1, CNTN1,
DLK1, FRZB, PDK4, EPHB1, FANCA, SERPINE1, UNC5B, GADD45G, GNG7, TESC, FGFR2, BMP7, KLF2, CADPS2, KIF5C, NRARP, SPON1, FAM107A, LFNG, PREX1, PPP1R16B, LEF1, GADD45A, COL1A1, GSN,
COL6A1, PRKCSH, TNC, MGP, SYNM, S100B, ETV1, GAS1, KIF1A, MARCKSL1, OSER1, IGFBP2, FSCN1, ALDOC, MCAM, HSPA2, SFRP2, PTN, EFNB2, SPARC, RHBDL3, CLU, DPYSL4, TRIL, HSPB1,
CD9, SHISA2, SPRY4, DCLK1, LHFPL3, BCL11A, SORCS2, CRYM, PPP1R14A, OLFM2, ALDH1A3, KCNJ10, ANK1, DLX1, ACTA2, EEF1A2, SDC4, BCL6, BAMBI, SYTL2, FABP7, APOD, TUBB4A, SOCS3, LOXL2,
GPR37, GAP43, MAFB, CEBPB, MFGE8, NCALD, DAAM2, EPAS1, BMP2, MEST, IRS2, IRX3, CADM1, FADS1, BCL11B, NNAT, ARID4A, LMO2, NR2F2, TAGLN, STAC2, SPOCK1, RGCC, FN1, CPAMD8,
CRISPLD2, MATN2, NKD2, NRXN2, MSX1, C3, MAP1B, TIMP2, HHAT, INHBB, ABCA1, ANGPTL4, PSAT1, SLC1A2, PLPP3, PHGDH, PLLP, TMEM158, VSIG2, CX3CL1, NTN1, BMP4, RAP1GAP, ADGRB1
